# chemoattractant activity

Organism: Rattus norvegicus
Source: Gene Ontology annotations
Aspect: molecular function
Evidence codes: IBA biological aspect of ancestor; IEA electronic annotation; IMP mutant phenotype; ISO sequence orthology; ISS sequence or structural similarity

Providing the environmental signal that initiates the directed movement of a motile cell or organism towards a higher concentration of that signal.

Genes annotated directly (10):
- Bmp4 (bone morphogenetic protein 4): enables, ISS; ISO
- Vegfa (vascular endothelial growth factor A): enables, IBA; ISO
- Fgf8 (fibroblast growth factor 8): enables, IMP PMID:12403710
- Fgf10 (fibroblast growth factor 10): enables, IBA; IEA; ISO
- Ccl3 (C-C motif chemokine ligand 3): enables, ISS; ISO
- Vegfc (vascular endothelial growth factor C): enables, IBA; IEA; ISO
- Defb14 (defensin beta 14): enables, IBA; IEA; ISO
- Scg2 (secretogranin II): enables, ISS; IBA; ISO
- Vegfd (vascular endothelial growth factor D): enables, IBA; ISO
- Vegfb (vascular endothelial growth factor B): enables, IBA; ISO

Genes annotated directly: enables, IEA; ISO (7):
Alkbh1, Ccl2, Colec10, Cxcl10, Cxcl17, Fgf2, S100a4

Genes annotated directly: enables, ISO (14):
- App (amyloid beta precursor protein)
- Ccl5 (C-C motif chemokine ligand 5)
- Ccl9 (C-C motif chemokine ligand 9)
- Cx3cl1 (C-X3-C motif chemokine ligand 1)
- Fgf7 (fibroblast growth factor 7)
- Hgf (hepatocyte growth factor)
- Hmgb2 (high mobility group box 2)
- Hmgb2l1 (high mobility group box 2-like 1)
- Hmgb2l2 (high mobility group box 2 like 2)
- Lgals3 (galectin 3)
- Mif (macrophage migration inhibitory factor)
- Ntf3 (neurotrophin 3)
- Pdgfb (platelet derived growth factor subunit B)
- S100a7a (S100 calcium binding protein A7A)

Genes annotated directly: enables, IBA (6):
Pgf, Defb5, Defb3, Defb4, Defb17, Defb33

Further genes annotated to more specific terms (2):
Wnt7b Wnt5a

Identifier: GO:0042056
Parent terms: is a receptor ligand activity
Child terms with annotated genes: chemoattractant activity involved in axon guidance (2)
